Compounds and their targets, Probes & Drugs
Organism: Homo sapiens

PD233147: MAPT (biochemical pActivity 4.75); GAA (biochemical pActivity 4.4); RORC (biochemical pActivity 4.65)
NSC12488: MAPT (biochemical pActivity 4.75); GAA (biochemical pActivity 4.9); ATM (biochemical pActivity 4.4)
PD233664: MAPT (biochemical pActivity 4.75); HTT (biochemical pActivity 4.45)
PD233894: MAPT (biochemical pActivity 4.75); LMNA (biochemical pActivity 4.7)
WAY-352515: MAPT (biochemical pActivity 4.75); LMNA (biochemical pActivity 4.8)
PD232148: MAPT (biochemical pActivity 4.75); LMNA (biochemical pActivity 4.95)
PD227069: MAPT (biochemical pActivity 4.75); LMNA (biochemical pActivity 5.2)
PD229863: MAPT (biochemical pActivity 4.75); LMNA (biochemical pActivity 7.55)
PD230619: MAPT (biochemical pActivity 4.75); LMNA (biochemical pActivity 8.3); TP53 (biochemical pActivity 5.0)
PD233477: MAPT (biochemical pActivity 4.75); LMNA (biochemical pActivity 8.35)
PD233851: MAPT (biochemical pActivity 4.75); POLB (biochemical pActivity 4.05); RXFP1 (biochemical pActivity 4.7)
PD228607: MAPT (biochemical pActivity 4.75); POLB (biochemical pActivity 4.4); TP53 (biochemical pActivity 5.0)
PD232935: MAPT (biochemical pActivity 4.75); POLB (biochemical pActivity 4.6)
PD231421: MAPT (biochemical pActivity 4.75); POLB (biochemical pActivity 6.8)
PD230988: MAPT (biochemical pActivity 4.75); RXFP1 (biochemical pActivity 4.55); TP53 (biochemical pActivity 8.3)
deanol: MAPT (biochemical pActivity 4.75); SLC5A7 (biochemical pActivity 4.25); SLC6A8 (biochemical pActivity 4.68)
PD231045: MAPT (biochemical pActivity 4.75); THRB (biochemical pActivity 7.55); TDP1 (biochemical pActivity 4.7)
PD232206: MAPT (biochemical pActivity 4.75); THRB (biochemical pActivity 8.1)
PD233972: MAPT (biochemical pActivity 4.75); TP53 (biochemical pActivity 4.8); THRB (biochemical pActivity 5.0)
PD229022: MAPT (biochemical pActivity 4.75); TP53 (biochemical pActivity 5.75)
PD230730: MAPT (biochemical pActivity 4.75); TP53 (biochemical pActivity 6.8)
PD226358: MAPT (biochemical pActivity 4.75); TP53 (biochemical pActivity 8.3); POLB (biochemical pActivity 4.7)
PD229794: MAPT (biochemical pActivity 4.75); TP53 (biochemical pActivity 8.4)
PD226433: MAPT (biochemical pActivity 4.78)
WAY-300111: MAPT (biochemical pActivity 4.78); FTL (biochemical pActivity 5.2)
WAY-332410: MAPT (biochemical pActivity 4.78); HPGD (biochemical pActivity 4.4)
KAWAIN: MAPT (biochemical pActivity 4.78); KDM1A (biochemical pActivity 5.42); MAOA (biochemical pActivity 8.89)
CCG-63808: MAPT (biochemical pActivity 4.78); POLB (biochemical pActivity 5.3); RGS4 (inhibitor; biochemical pActivity 5.42)
PD231099: MAPT (biochemical pActivity 4.78); TP53 (biochemical pActivity 4.6); THRB (biochemical pActivity 5.0)
ML087 Analog: MAPT (biochemical pActivity 4.8)
WAY-272288: MAPT (biochemical pActivity 4.8)
CL-78107: MAPT (biochemical pActivity 4.8)
WAY-381924: MAPT (biochemical pActivity 4.8)
WAY-331957: MAPT (biochemical pActivity 4.8)
PD148542: MAPT (biochemical pActivity 4.8)
M-6434: MAPT (biochemical pActivity 4.8)
PD178843: MAPT (biochemical pActivity 4.8)
PD226218: MAPT (biochemical pActivity 4.8)
PD226425: MAPT (biochemical pActivity 4.8)
PD227610: MAPT (biochemical pActivity 4.8)
